positive regulation of mitotic actomyosin contractile ring assembly
Saccharomyces cerevisiae S288C, Gene Ontology annotations

Any process that activates or increases the frequency, rate or extent of mitotic actomyosin contractile ring assembly.

Identifier: GO:1903501
Synonyms: positive regulation of actomyosin contractile ring assembly involved in cytokinesis after mitosis; positive regulation of contractile ring assembly involved in mitotic cytokinesis; positive regulation of cytokinesis, actomyosin contractile ring assembly involved in mitotic cytokinesis; positive regulation of mitotic cytokinesis, actomyosin contractile ring assembly; up regulation of actomyosin contractile ring assembly involved in cytokinesis after mitosis; up regulation of contractile ring assembly involved in mitotic cytokinesis
Parent terms: is a positive regulation of mitotic cytokinetic process; is a regulation of mitotic actomyosin contractile ring assembly; is a positive regulation of cytokinesis, actomyosin contractile ring assembly
Regulates: positively regulates mitotic actomyosin contractile ring assembly
Aspect: biological process
Evidence codes: IGI genetic interaction; IMP mutant phenotype

Genes annotated directly (6):
- CDC14 (phosphoprotein phosphatase CDC14): involved in, IGI with IQG1 PMID:26085509; IMP PMID:26085509
- GLC7 (type 1 serine/threonine-protein phosphatase catalytic subunit GLC7): involved in, IMP PMID:26771880
- REF2 (RNA-processing protein REF2): involved in, IMP PMID:26771880
- RHO1 (Rho family GTPase RHO1): involved in, IGI with BNI1 PMID:12419188; IMP PMID:12419188
- ROM2 (Rho family guanine nucleotide exchange factor ROM2): involved in, IGI with TUS1 (happens during mitotic anaphase) PMID:16763112
- TUS1 (Rho family guanine nucleotide exchange factor TUS1): involved in, IGI with ROM2 (happens during mitotic anaphase) PMID:16763112; IGI with CDC5 (happens during mitotic anaphase) PMID:16763112; IMP (happens during mitotic anaphase) PMID:16763112
